GO term: G protein-coupled receptor kinase activity
Species: Gallus gallus
Database: Gene Ontology annotations
Description: Catalysis of the reaction: ATP + G protein-coupled receptor = ADP + G protein-coupled receptor phosphate.
Identifier: GO:0004703
Synonyms: G protein coupled receptor phosphorylating protein kinase activity; G-protein-coupled receptor phosphorylating protein kinase activity; GPCR phosphorylating protein kinase activity
Parent terms: is a protein serine/threonine kinase activity
Child terms with annotated genes: rhodopsin kinase activity (1)
Aspect: molecular function
Evidence codes: IBA biological aspect of ancestor; IEA electronic annotation

Genes annotated directly (4):
- STK32B (serine/threonine kinase 32B): enables, IBA
- STK32C (serine/threonine kinase 32C): enables, IBA
- GRK2 (G protein-coupled receptor kinase 2): enables, IEA; IBA
- GRK6 (G protein-coupled receptor kinase 6): enables, IEA; IBA

Genes annotated directly: enables, IEA (4):
- GRK7 (G protein-coupled receptor kinase 7)
- GRK5 (G protein-coupled receptor kinase 5)
- MYO18B (myosin XVIIIB)
- GRK4 (G protein-coupled receptor kinase 4)
